GOBP_NEURON_MIGRATION
Homo sapiens, MSigDB 2026.2.Hs, GO biological process

neuron migration

Exact source: GO:0001764

Members (116):
TNN NRCAM NEXMIF ABI3 MEST CTNNA2 DAB1 SHTN1 ULK4 NTNG2 CUL5 MDK ELP3 MARK1 DISC1 CCK LRP12 ZMIZ1 PLAA TUBGCP2 HSP90AA1 CEP85L DDIT4 FAT3 CDKL5
ADAT2 GPR161 NAV1 AUTS2 CXCL12 NEO1 DCX FLNA PEX13 FGF13 FGFR1 SEPTIN4 KIF26A SRGAP2 PHOX2B NRP1 SH3RF1 LHX6 PLXNA3 MEF2C CELSR1 ZNF609 SOX1 ARHGEF2 NR4A2
DRD1 BAIAP2 MAP1B NSMF WDR62 CAMK2A KIF20B ASTN1 VEGFA ACAP3 VRK1 NRP2 SOCS7 NIPBL DRD2 KIAA0319 SEMA3E COL3A1 ADGRG1 EOMES CAMK2B PAFAH1B1 DAB2IP RAPGEF2 CDK5R1
DNAAF4 TUBB2A RELN RNF7 LHX1 DCC NTNG1 POMGNT2 SDCCAG8 DNER IGSF10 ADAT3 SEMA6A GPM6A USP9X ADGRL3 RAC1 CDK5 ABI1 CX3CL1 NTRK2 TUBA1A KIAA0319L SEPTIN14 SRGAP2C
PLXNB2 ABI2 SPOCK1 TRIM46 TBC1D24 ASTN2 DCDC2 GATA2 MARK2 NDE1 NDNF PHACTR1 TUBB2B PLXNA1 MDGA1 SEMA3A
